Organism: Arabidopsis thaliana
Source: miEAA, GO Annotations indirect mature

microRNAs (3):
ath-miR156f-5p, ath-miR169a-5p, ath-miR156d-5p

microRNA set: regulation of timing of transition from vegetative to reproductive phase (GO:0048510)
